Set: MERO41
Species: Homo sapiens
Database: Harmonizome dataset DepMap CRISPR Gene Dependency
Description: Pleural Mesothelioma, Epithelioid Type cell line (Cancer Dependency Map)
Link: https://depmap.org/portal/cell_line/ACH-001557
Set type: cell line
Association: gene-cell line associations by sensitivity of cell line to gene knockdown
Measurement: relative cell proliferation

Genes (373):
HERC4, SH3PXD2B, MREG, FAM217A, KLHDC4, THUMPD3, LRRK1, NBL1, FAF1, TEX55, NRIP3, NUDCD2, KCNS1, CCDC102A, ALDH4A1, SLC51A, WDR38, MXD3, COL4A4, CORO7, TMEM39B, EME1, TMEM161A, SAMD14, SHH,
TMEM170B, MYO19, CCDC68, AGMAT, ADA, LPIN3, MTARC1, UBTD2, RBPJL, ZBTB43, OGG1, BPI, TAS1R2, DUOXA1, C6orf47, TMEM169, PARP14, TAF15, CPN2, DAGLB, MYO5C, SYCP2L, IRF6, CDHR3, TNNI1,
TRAFD1, NMUR1, APOL3, MDH1B, UBE2D2, DVL3, TSPAN17, ARMC9, CCN6, KDM1B, ELOVL2, MYLK2, HES6, ARX, FAM110D, ARL8A, PDZK1IP1, PGAP2, ULK2, PAQR4, MCFD2, ART5, RBP5, PRND, RHBDL1,
PIEZO1, SLC22A4, TRIM26, FAM193B, ARL10, TRAF3IP3, AGO4, NLRC4, ACYP2, MGRN1, PECR, ZNF169, RAB26, IFNLR1, NR1I2, ZNF839, FAM163A, EIF2D, DPPA5, CHMP1A, CCDC28B, CHRND, BICDL2, SLC66A1, RIPK1,
ZSCAN10, SFTPA2, PPP1CC, PPP1R16A, BID, PGBDF, CAMK1, CHRNE, RHOT2, TRH, MELTF, OXER1, BPNT1, ACCS, TMEM14A, AMDHD1, TOP1MT, ALDH1L2, TLR9, MAVS, RAD54L, PRKX, DCDC2B, PRADC1, OR2T29,
C19orf67, HOXD11, PDIA3, CRB1, OXGR1, C6orf15, DPPA2, IFITM2, HRH3, ALDOC, GP5, PLEKHB2, TNNT2, LRRC31, FAAH, SLC35A5, ALPI, FGFR1, CBX7, LRRIQ4, HCRTR1, GALK1, AACS, IFITM1, OR5AU1,
RAB37, SLC5A9, NID1, SPSB3, IL3, WRNIP1, CFAP144, ANGEL2, SOAT2, MMP17, SLC39A4, PACC1, XCL1, HEATR5B, PIMREG, OSER1, ZFYVE19, PDK2, TRAPPC9, LRCH2, SDHAF3, ZBTB34, NIF3L1, DND1, CDK10,
AMZ1, CATSPER2, FBXL3, ESPN, DHRS13, NOXO1, TM6SF2, TBC1D16, RTKN, UBXN10, PIGX, LIN7C, SEPTIN5, ASB16, HRH4, PPIB, PRLH, ZNF674, CD164L2, OR2Y1, UBALD1, NENF, DPYSL4, ST6GALNAC6, PFKFB3,
PDLIM7, TRMT44, EPN3, HCK, B3GNT6, BAZ2A, CDHR5, CCDC158, COX4I2, TEKT2, GATA5, CCL28, LRRC15, ANKRD11, CSF2, SPCS1, WWC1, PIGS, TEX44, SLC33A1, POMGNT1, RETREG3, UPK3A, THBS2, HTR6,
RAX2, FABP6, CHRNG, FAM167B, GM2A, APTX, DECR2, ARSL, FARP2, RNF25, SLC52A3, ZFP69, BFSP1, CTRC, EBF4, TTYH3, SPATA46, XYLT2, ZCCHC2, ABR, ENOPH1, MUL1, OSCP1, CLCN2, MYCBPAP,
TFAP2E, ELF2, CRYGD, LMNA, PPIP5K2, HELLS, ZNF428, ARFGAP2, STARD9, PLTP, KIF21B, HCN2, LACC1, SPATA2L, PTP4A3, NOL4L, HRH2, LY6D, KCNIP3, ARF5, GC, OCM2, TEKTL1, WDR86, SCUBE2,
TMEM53, CFAP57, GTF2IRD1, GPR160, TGFBR2, PRELP, GOLGA3, ARHGEF11, CAPN7, SHCBP1, SLURP2, ODAD1, HYAL3, C19orf12, SERPINB9, DNAAF8, TENT5B, ADRM1, FAM131C, SIRPG, ACOX2, CYBA, MYL5, FBXW2, VASN,
MYL4, FAM8A1, ODR4, EPHB6, ASXL1, SCARB1, SDC1, TRIP4, GPALPP1, NFE2L2, IRF9, SCD5, ZCWPW2, LRRC37A3, SETD5, IQCC, TRIM28, LAD1, ARL4A, ASIC4, SSC4D, PEF1, DNMT3B, ZNFX1, TMEM267,
C1QB, ZFP69B, GALM, CLEC3B, SLC25A25, EPS8L2, FAM76A, ROS1, ACAD11, PNCK, KDF1, NFATC4, ACBD6, RDH11, PANK3, LURAP1, PIGV, UNC119, PAMR1, GPR84, TRAP1, MYH7, MMRN2, RSAD1, TLCD1,
TCEA3, PHYH, F12, ZNF623, DRC4, ADGRE5, ASB13, PLEKHG4, PRR35, MNMIP1, FBXL16, PAK6, VMAC, EMILIN2, IL17RA, IL17RE, HEATR9, MZF1, FOXRED2, GPR37L1, IZUMO4, CSNK1D, CCNB1IP1
